Disease: autosomal recessive intellectual developmental disorder 5
Species: Xenopus tropicalis
Database: Alliance of Genome Resources disease annotations
Description: An autosomal recessive intellectual developmental disorder that has material basis in homozygous mutation in the NSUN2 gene on chromosome 5p15.
Identifier: DOID:0081181
Synonyms: INTELLECTUAL DISABILITY, AUTOSOMAL RECESSIVE 5; Mental Retardation, Autosomal Recessive 5; MRT5; NSUN2-RELATED CONDITION
Parent terms: is a autosomal recessive intellectual developmental disorder
Evidence codes: IEA electronic annotation

Associated genes (1):
- nsun2 (NOP2/Sun RNA methyltransferase 2): implicated via orthology, IEA based on NSUN2 (Hsa), Nsun2 (Dme)
